# RP11-135A24.4

Organism: Homo sapiens
Source: miEAA, NPInter mature

microRNAs (3):
hsa-miR-138-2-3p, hsa-miR-3064-3p, hsa-miR-532-3p
